Disease: cone-rod dystrophy 19
Species: Caenorhabditis elegans
Database: Alliance of Genome Resources disease annotations
Description: A cone-rod dystrophy that has material basis in homozygous or compound heterozygous mutation in the TTLL5 gene on chromosome 14q24.
Identifier: DOID:0111025
Synonyms: CORD19; TTLL5-RELATED CONDITION; TTLL5-RELATED DISORDERS
Parent terms: is a cone-rod dystrophy; is a retinitis pigmentosa
Evidence codes: IEA electronic annotation

Associated genes (1):
- ttll-5 (Tubulin polyglutamylase ttll-5): implicated via orthology, IEA based on TTLL5 (Hsa)
